Organism: Drosophila melanogaster
Source: FlyEnrichr library GO Biological Process GeneRIF Predicted zscore
Set type: genes predicted for the term from their co-expression with genes already linked to it

Genes (109):
CG10298, Prosalpha6T, ProtB, Ubi-p63E, Cad99C, tnc, if, 18w, hmw, Pax, Cirl, Nrx-IV, ec, jar, CG33791, capu, lobo, shf, uif, Ube3a, vari, mil, ihog, chb, Mst77F,
kat-60L1, ex, fab1, Kank, mfrn, Lkb1, vg, CSN1a, ds, kermit, Miro, Trap1, heph, sano, Actn, esn, Rhau, twin, PKD, rols, cora, Hsp60C, tkv, garz, fng,
kkv, Ucp4C, Usp47, atl, Ser, Srpk79D, Fas3, knon, bb8, kto, br, Acam, yuri, bowl, tio, Duba, YME1L, Zasp52, Root, Ack, Klp59D, MCPH1, Inx2, tara, en,
Lasp, GstS1, robo1, bel, gukh, fz2, ana1, salr, Dad, sinu, wash, Pen, ft, wg, Vrp1, Cul3, Pkd2, salm, CG14740, cnn, Strip, CYLD, gbb, Gli, Act5C,
Erk7, Klp59C, sas, sd, betaTub85D, cmb, fj, Toll-7, mib2

Set: cellular response to osmotic stress (GO:0071470)
